Organism: Homo sapiens
Source: Rat Genome Database disease ontology annotations
Evidence codes: IAGP association of genotype and phenotype

Genes annotated directly (2):
- EEF1A2 (eukaryotic translation elongation factor 1 alpha 2): IAGP from ClinVar; IAGP from OMIM; IAGP from ClinVar PMID:16199547; 8 more
- ISLR2 (immunoglobulin superfamily containing leucine rich repeat 2): IAGP from ClinVar PMID:25741868

Disease: developmental and epileptic encephalopathy 33
A developmental and epileptic encephalopathy characterized by onset in the first months of life of seizures and severe global developmental delay with impaired intellectual development and poor or absent speech that has material basis in heterozygous mutation in the EEF1A2 gene on chromosome 20q13.
Identifier: DOID:0080463
Synonyms: DEE33; early infantile epileptic encephalopathy 33; EIEE33
Parent terms: is a early infantile epileptic encephalopathy; is a autosomal dominant disease; is a developmental and epileptic encephalopathy
